Organism: Homo sapiens
Source: miEAA, NPInter mature

microRNAs (1):
hsa-miR-106a-3p

microRNA set: RP11-874J12.2
